# tibolone

Organism: Homo sapiens
Source: Harmonizome dataset CTD Gene-Chemical Interactions
Set type: chemical
Association: gene-chemical associations by manual literature curation
Measurement: association by literature curation

Genes (11):
- CRP (C-reactive protein)
- ESR1 (estrogen receptor 1)
- ESR2 (estrogen receptor 2)
- F3 (coagulation factor III, tissue factor)
- ICAM1 (intercellular adhesion molecule 1)
- MAPK1 (mitogen-activated protein kinase 1)
- MAPK3 (mitogen-activated protein kinase 3)
- PGR (progesterone receptor)
- SELE (selectin E)
- SERPINE1 (serpin family E member 1)
- VCAM1 (vascular cell adhesion molecule 1)

Link: http://ctdbase.org/detail.go?type=chem&acc=C027385
